# Craniosynostosis 5

Organism: Rattus norvegicus
Source: Rat Genome Database disease ontology annotations
Evidence codes: ISO sequence orthology

Genes annotated directly (1):
- Alx4 (ALX homeobox 4): ISO from ClinVar PMID:19692347 | susceptibility, ISO from OMIM

Identifier: DOID:9005530
Synonyms: CRS5
Parent terms: is a craniosynostosis
